# HOXC11 (homeobox C11)

Organism: Homo sapiens
Source: ChEA3 tissue library, fibroblast
Content: genes co-expressed with the factor in samples of this tissue

Co-expressed genes (300):
HOXC10, RPL34P23, RPL36AP51, DKK1, RP11-10D7.5, MTND4LP5, MRPL42P6, PTGR3, RPS4XP7, SLFN14, RPL34P34, LSM12, RP11-20O24.1, RAD51D, TMEM220, DNAJA1P2, CCN6, RP11-471B18.1, AC005363.9, AC007563.4, GAPDHP2, RPS27P14, CLVS1, HMGN2P20, LRRC37A3,
RPL35AP33, AC068044.1, RPSAP53, MRPS25, LIX1L, RP11-468E2.4, HOXA13, EEF1A1P26, HOXC9, EIF1P7, MTCYBP22, HYPK, MARCKS, SPPL3, EIF1AY, AL356289.1, RPL12P38, UQCC3, PRICKLE4, PCBD1, RPL5P10, YIPF7, MTND5P23, RPL21P129, RPS2P28,
CDH18, ANXA2P1, RP11-372E1.1, HOXA10, FSCN3, MAB21L1, NACA3P, RP11-468E2.2, GAPDHP69, RP11-734J24.1, LIN7C, DDTL, RPL3P5, PABPC3, RSPH9, JSRP1, VWA7, RPL21P111, RPL3P8, RP11-535E8.2, PTER, RPL5P1, RP11-85G20.2, SERF1A, RP11-226E21.4,
BRK1, AC091633.2, PAFAH1B2, SPNS2, DOC2A, AL928654.7, RP11-196I18.3, HOXA11, RPSAP47, NUDCD2, C12orf75, UQCC2, SDHAF4, FTLP5, NR1I3, RP11-1099M24.7, RPSAP39, SEC22B, AGBL5, CTC-487M23.8, RPS20P21, AP000568.2, UPF3AP2, COX17, GPR32,
LUM, ACOT13, CSNK1A1, PIGFP3, PEX11A, MIX23P5, FKBP1C, KCP, RP11-278L15.6, SLA2, C1D, NDUFA6, C1QTNF2, BLOC1S1, RPL5P8, RP11-445N18.3, SLC5A2, SNX22, NBPF17P, RPL3P12, SHH, CYB5R2, RPL23AP65, MAMDC4, GAPDHP65,
EEF1A1P36, ANKRD49, FOXD2, ZCWPW1, P2RX5-TAX1BP3, RP11-404E12.1, ZNF385C, TOB1, RPL3P9, HMGB1P31, SLIT2, PRXL2C, EEF1A1P2, SLC39A4, LRTOMT, DIMT1, SERF2, LRTM1, TLE4, RP11-9D8.1, SMDT1, ARHGAP18, AC005077.7, HOXD11, SDCBPP3,
RP11-229M1.2, NFIA, CTD-2086L14.1, TASL, POLE4, RP11-288G3.4, ASIP, MORF4L1, PINLYP, ATP5F1CP1, EIF5AL1, RPL36AP15, RP11-778D9.4, BICC1, RPEL1, RPS3AP47, FKBP11, WBP2NL, TAF12, SDR16C6P, RPL17P25, ATP6V1C2, RP3-399J4.2, RP11-484L7.1, BRICD5,
ABCC11, RP11-324H7.1, TIRAP, MRPS14, CEACAM22P, RP11-64K7.1, SPCS2P4, WHAMM, CIMIP2A, GATA2, EEF1GP1, HSH2D, GABRG3, SDHAF2, LSM3, SHOX2, CASKIN1, AC097713.5, C14orf39, RP11-477G18.1, USP8, LY6K, RPL21P132, RBMS3, ZDHHC8BP,
CTD-2244C20.1, SMAD6, ARRDC3, RP11-130L8.3, RP11-762I7.5, TMEM98, KGD4, RP11-179A10.2, EMILIN3, UQCR10, RNASE4, TCIM, PBOV1, VWA5B1, DLEC1, C3orf62, MRPL17, CLUHP4, RP11-288E14.2, CISD2, RPL36AL, ADK, CCDC174, GAPDHP71, MBD2,
SLC47A2, FRG1FP, NAP1L1P3, ATP8B5P, NPM1P12, RP11-583F2.1, EEF1A1P25, RP3-445O10.1, LYRM4, RPL3P10, MIER1, HEBP2, PSME2P2, PRPH2, TMEM237, RP11-362F19.2, ARL3, SPATA33, FGD5P1, RP11-234B24.6, RASAL1, MGMT, CXCR5, AP000797.1, NRDE2,
RPS16P9, PRSS3P2, CACUL1, MRPL57, P2RY11, TFAP2A, SIM1, RPL23AP74, AC145212.1, PLAC9, RP11-313P13.4, EEF1A1P8, RAP2B, ID2, RPS3AP32, ARPIN, SLC5A8, PPP1CB, LSMEM2, RPL3P3, CABP7, SLC25A5P1, HRH4, RP9P, MRPS21,
PTPRN2, SNRPD3, AGMO, RP11-629B11.4, DYNLT5, RP11-348H3.2, HMGB1P9, RTL10, PMS2P10, ZIM3, GAPDHP40, NDUFAF2, HOXC13, RP11-134K1.2, TCEA3, XRRA1, POLR2J, RPSAP52, RPS17P14, PFDN4, RP11-351E7.2, CWC15, PHAX, DAMA-236L13.20, ADIRF
